Compound: Kinome_2810
Species: Homo sapiens
Database: DSigDB
Evidence: kinase inhibitor profiling, Roche panel

Targets (1):
- FLT1 (fms related receptor tyrosine kinase 1): Ki 5.01187 nM
